microRNA set: alpha-tubulin acetylation (GO:0071929)
Species: Homo sapiens
Database: miEAA, GO Annotations indirect mature

microRNAs (39):
hsa-miR-100-5p hsa-miR-106a-5p hsa-miR-106b-5p hsa-miR-1197 hsa-miR-1292-3p hsa-miR-17-5p hsa-miR-20a-5p hsa-miR-20b-5p hsa-miR-216b-3p hsa-miR-23a-3p hsa-miR-26b-5p hsa-miR-296-3p hsa-miR-338-3p hsa-miR-3622a-5p hsa-miR-3646 hsa-miR-376c-3p hsa-miR-4252 hsa-miR-4423-3p hsa-miR-4530 hsa-miR-4537 hsa-miR-4649-5p hsa-miR-4668-5p hsa-miR-4793-3p hsa-miR-508-5p hsa-miR-519a-3p
hsa-miR-519b-3p hsa-miR-519c-3p hsa-miR-519d-3p hsa-miR-526b-3p hsa-miR-548az-5p hsa-miR-548t-5p hsa-miR-5582-5p hsa-miR-603 hsa-miR-6729-5p hsa-miR-766-3p hsa-miR-7703 hsa-miR-8064 hsa-miR-8485 hsa-miR-93-5p
